# Hematopoietic cells, Brain

Organism: Homo sapiens
Source: singleCellBase
Tissue: Brain

Markers, PMID 32221280 (3):
CD59 CD38 CD44

Subtypes: Hematopoietic progenitors
Papers: Human iPSC-derived mature microglia retain their identity and functionally integrate in the chimeric Mouse brain
